Viral_Cairo08_10genes
Homo sapiens, GeneSigDB

Table S9b. Overrepresented GO Terms among Genes Differently Expressed between rC2 and rC1 HB Subclasses Over-represented GO terms among genes underexpressed in rC2 versus rC1 HB subclasses. Array count: Number of genes of the GO category in HG-U133A Affymetrix array. List count: Number of genes of the GO category in the list of differentially expressed genes between rC1 and rC2 subclasses (Table S7).

Tissue: Viral
Study organism: Human
Platform: affy_U133A
Source paper: PMID 19061838, TableS9b1

Genes (10):
BCL6 BLNK C1QTNF3 CX3CR1 CYP1A1 ENG ITIH4 LCK MICU1 SERPING1
